PRDM4 (PR/SET domain 4)
Homo sapiens, ChEA3 tissue library, retina

Content: genes co-expressed with the factor in samples of this tissue

Co-expressed genes (300):
SCRN1, ZFP91, WBP11, FAM219A, WAC, TAF3, DUSP8, CBLL1, MAP1LC3B, API5, SHTN1, FAM168B, SCN8A, SIK3, CLCN6, TUSC2, RTN3, TMEM242, SMG7, FBXL16, ELOVL6, R3HDM2, KLC1, EIF5, HABP4,
STXBP1, CAMK2N2, DENND4B, FAF2, VAMP1, SCRT1, DIMT1, ANKRD34A, PIP4P1, HERPUD2, PPP2R5B, STRAP, FARSB, KLHL12, SMNDC1, KIF3C, TRIM44, STX1B, INPP5J, CWC22, SYN2, CDK5R2, LSM12, PCMT1, NAT16,
CTBP2, HSPA12A, ARHGAP32, RERE, VPS35, PTH1R, BICRAL, ACOT7, EAF1, CAMTA1, HAPLN4, PDE4A, SULT4A1, ACHE, UBE2B, SMAP2, BPGM, RAB3A, CDC40, RNF157, KIF5A, AC006978.6, TRBV26OR9-2, CRHR2, KLC2,
PWWP2A, DCUN1D2, YWHAH, SV2A, SNAP91, XPA, GRIN1, SCG3, ALKBH3, DNAJC8, CNOT4, TTF1, MAP4, APBA1, RIMKLA, DNAJC27, ABLIM2, JMJD1C, NCKAP1, MARCHF11, CLEC2L, CABLES2, UNC5A, SRRM1, KIF2A,
CLIP3, RBM18, LGI3, CORO2B, PEA15, UPF2, PHF24, VWC2, EPB41L3, SLU7, SPTSSB, HS6ST3, KAT6A, PHYHIPL, PHF1, PEX5L, CPLX1, FAM120B, SART3, GIGYF2, GRPEL2, POU6F1, RNF6, CNRIP1, EIF1,
VAMP2, EPB41L1, DNM1L, CHST1, KCNA2, IDS, DEDD, OR13E1P, KCNC2, YPEL4, RAP1GAP2, CNNM1, C20orf202, SLC17A7, TBP, AKAIN1, TRAPPC6B, ATP1B2, CAMK2N1, CUL3, TRIM3, PANX2, MAPRE2, TLCD3B, DDX51,
DMTN, DDX20, PRRT1, CEP120, ANKRD17, CEND1, PRDM2, NACAD, THAP1, TOMM70, FRS3, HIVEP3, ARL8B, ADCY5, WASL, SMARCC2, RUBCN, MYO5A, GNG3, RPRD2, KIAA1191, SYNGR3, AGAP1, PPP6R3, CCDC136,
FEV, KRTAP5-2, TCHP, TSPAN7, MADD, NEFL, COX10, FEM1C, PABPC1L2B, AKAP11, NIPA1, TMEM163, SUSD4, PVALB, MMGT1, SUDS3, CTR9, UNC119B, DNAJC18, RASGRF1, NECAP1, DRD2, USP42, TFCP2, ARHGEF11,
VSNL1, ABCG4, MAPK8IP2, FAIM2, TDRKH, RP11-554D14.4, TTC9B, MDC1, THAP10, PPP2CA, SCN1B, BCL2L2, BSN, PALM3, SH3BGRL2, DENND5A, CPLX2, TENT4B, C11orf96, HIPK4, FAM193A, SNCG, SPTB, ADAP1, ANKRD24,
DCTN2, HIPK2, ASB8, VAMP4, USP7, MAP1A, RAB6B, RFC1, GPATCH8, APBB3, SP2, DIRAS2, AGAP2, UPF3B, LINGO1, NOL4L, ZNF385A, CALY, HCN2, IQSEC1, NEFH, GNAO1, RAB5A, KBTBD2, PHOSPHO1,
IKZF5, SH3GL2, LGALS8, PPP3CB, IFT54, KCTD13, MEF2D, BNIP3L, ADCY8, AP3M2, INPP1, RGS7, RP11-274B21.13, PAIP2, MGAT5, EPB41, GOT1, SLC36A4, ATP6V1B2, NPM2, FSD1, KCNC1, ATF4, NRIP3, CNST,
ZNF33A, KHK, ZNF510, CAB39, RNF10, SYN3, TAGLN3, SYN1, SYT3, TRBV26, POM121, PTPRN2, SV2C, ABHD10, SLC17A6, KPNA4, ARID1A, RASA2, MAP7D2, ASXL2, SREK1IP1, RET, CNBP, DNM1, GNAS
